# GO0031110 regulation of microtubule polymerization or depolymerization

Organism: Mus musculus
Source: miEAA, miRWalk GO mature

microRNAs (6):
- mmu-miR-149-5p
- mmu-miR-24-3p
- mmu-miR-7b-5p
- mmu-miR-223-3p
- mmu-miR-425-5p
- mmu-miR-9-5p
